Organism: Candida albicans SC5314
Source: Gene Ontology annotations
Aspect: cellular component
Evidence codes: IBA biological aspect of ancestor

Genes annotated directly (1):
- RAD10 (Rad10p): part of, IBA

GO term: ERCC4-ERCC1 complex
A heterodimeric nucleotide-excision repair complex that has endonuclease activity specific for bubble structures characteristic of certain DNA lesions. The subunits are known as XPF/ERCC4 and ERCC1 in mammals, and Rad1p and Rad10p in S. cerevisiae.
Identifier: GO:0070522
Synonyms: Rad1-Rad10 complex; XPF-ERCC1 complex
Parent terms: is a nucleotide-excision repair complex
